Runx2 (runt related transcription factor 2)
Mus musculus, ChIP-Atlas target genes

Method: ChIP-seq peaks within 1 kb of the transcription start site, averaged over public experiments; at most 1,000 genes are listed

Genes ranked by mean peak score (1000):
Copg1, Nfkb2, Zfp623, Erich1, Dnajc10, Arpc3, Runx1, Wdr13, Cenpw, Adnp, Pcyt1a, Calm2, Ube2f, Lgals2, Naa25, Rwdd1, Eif3g, Stard9, Csnk1g2, Abhd1, Kdm5a, Gspt1, Tmbim4, Hinfp, Calu,
E4f1, Brpf1, Pgls, Dhx16, Sharpin, Maf1, Pltp, Alkbh7, Ccdc88a, Psmd7, Runx3, Isca1, Rchy1, Iqgap3, Ncam1, Pcx, Snx12, Abcb8, Polr2j, Zfp672, Lnpep, Cltc, Utp14b, Acsl3, Hectd1,
Usp36, Alkbh3, Glt28d2, Ndufs7, Zfp963, Creld2, Alg12, Zc3h6, Orc5, Entpd7, Ptpn22, Tspyl4, Kmt2a, Cep350, Slc25a4, Sirt6, Ankrd24, Ropn1l, Sphk2, Raf1, Telo2, Rpl18, Fam53a, Tm9sf4, Retreg2,
Cnppd1, Nop2, Sfr1, Frg1, Suclg1, Slc35a1, Traf2, Mtres1, Casp2, Nfxl1, Stub1, Mterf1b, Nt5dc3, Cpq, Pcbp2, Pcnp, Lims1, Trappc3, Dynlt1b, Myo9b, Haus8, Prkag1, Mterf1a, Marchf3, Atg4c,
Prpf18, M6pr, Sfxn5, Kctd5, Dcaf12, Atxn7l3b, Ost4, Harbi1, Atg13, Deptor, Mrpl45, Zfp740, Ncbp3, Slx1b, Bola2, Ltbp1, Shld1, Rbx1, Tcp1, Mrpl18, Slc39a13, Nudt1, Stk25, Arl6ip5, Chd8,
Mief2, Prkag2, Rdh14, Slbp, Samm50, Wdr5, Ppp3r1, Urgcp, Mylk3, Dhrs7b, Gtf2a2, Arnt, Msh6, Otud6b, Atp6v1f, Atr, 1700065D16Rik, Ubc, Flii, Sertad2, Atg5, Lamtor5, Exosc4, Trap1, Faf2,
Def6, Gpn2, Cstf2t, Podnl1, Lgals3, Gabpb1, Zfp12, Zfp408, Riok2, Znrf3, Plcl2, Gmeb2, Cep152, Pigt, Tnrc6b, Dynlt2b, Pde8a, Ifi204, Plec, Ints10, Ddx5, Cep95, Prdm4, Nup54, Mmadhc,
Sertad3, Srp68, Tnrc6c, Mtf2, Ppp1r11, Mylk, Rnf13, Trim16, Dlat, Rps12, B4galt1, Zfp512, Slc25a32, Dcaf13, Abcf1, Gm4861, Wdr36, Skp1, Slc26a2, Pkd1, Birc2, Fscn1, Kdm3a, Dennd10, Scrib,
Rangap1, C2cd2, Nup50, Arhgef17, Nutf2, Ptcd2, Mrps27, Mgrn1, Zyx, Dohh, Traf4, Odad1, Fyb1, Ddx21, Rab3gap2, Isy1, Magoh, Trp53rkb, Itgb3bp, Efcab7, Acss2, Ralbp1, Gars1, Yipf2, Timm29,
Hjurp, A730008H23Rik, Wars2, Rhbdl2, AW549877, Armh3, Nrep, Plekha8, Rbsn, Gga1, Timm13, Klhl33, Trappc5, Repin1, Tsen15, Taco1, Sspn, Brf2, Zfp637, Cox5a, Srrm2, Mtmr4, Atp6v0a1, Mis12, Derl2,
Snrnp200, 1810024B03Rik, Tsc22d4, Rpl22, Cdk5rap2, Ttc32, Mad2l1bp, Mpzl1, Ly96, Commd2, Polg, Npas4, Adra1d, Ifngr2, Ttyh3, Nub1, Top2b, Tbata, Mtpap, Triap1, Gatc, Sf3b2, Dhrs11, Tmem65, Lrrc61,
Eps8, Prpf3, Unk, Ccnt1, Fbxo40, Gpn3, Fam216a, Rpl10a, Mbtps1, Polr2g, Pja2, Zfp91, Lpxn, Tnrc6a, Scaf8, Ccdc124, U2af1, Stat1, Gle1, Fam3c, Arih2, Ift57, Mettl26, Stk11, Tcea1,
Atg7, Sh3gl1, Nsfl1c, Ehbp1, Napepld, Avpi1, Nme1, Camsap2, Prpf4b, Parp6, Zfp148, Pim3, Shisa4, Cdk4, Ddx23, Prkab1, Anks3, Dnaaf8, Shisal2b, Topbp1, Kif18b, Cfap298, Usp20, BC005624, S100a4,
Ift46, Rapgef6, St7, Usp48, Azin1, Tmem17, Esyt2, Xxylt1, Hilpda, Cacng2, Glt8d2, Tex2, Tax1bp1, Aldh3a2, Tcea2, Stk32c, Lrrc27, Nktr, Actr3, Tube1, Fam229b, Dph6, Tef, Angpt1, Lrch4,
Thoc1, Zfand5, Ifi211, Rab33b, Gemin4, Dbil5, Rbm12b2, Pradc1, Cct7, Zfp41, Clptm1l, Crem, Sem1, Kptn, Vwa1, Itgb7, Slc25a35, Ccn5, Mospd3, Ppp1r3c, Slc39a14, Ube2h, Rnps1, Zfp729a, Ect2,
Sod2, Ccdc62, Lactb2, Ncoa5, Atf4, Calm1, Tmem258, Fen1, Mdm2, Cenpu, Atf6, Med7, Coq10a, Tmf1, Idh1, Ywhag, Ibtk, Aurkaip1, Klhl18, Kif9, Spen, Atp7b, Alg11, Dhx9, Supt4a,
Nit2, Aacs, Rbm12b1, Ankrd11, Xrcc6, Desi1, Lmbr1l, Asph, S100a11, Kank2, Dtd1, Rbfa, Hmg20b, Rpl37, Pikfyve, Pou2f2, Lgals9, Runx2, Prr7, Acvr1, Rae1, Trmt10a, Mttp, Ak1, Slc35e4,
Cycs, Rhoq, Cebpd, Ranbp2, Oxa1l, Setx, Rad21, Odf2l, Atad2, Spata1, Gng5, Cdc5l, St3gal3, Morc3, Fads2, Eprs1, Lgals1, Snx3, Cutc, Cox15, Ccp110, Trpm3, Nudcd3, Xtbd1, Med4,
Drc8, Tm9sf1, Zfp688, C9orf72, Cdc50a, Klhl21, Nup214, Cmpk2, Rmdn3, Tsfm, Clns1a, Zswim3, Acot8, Trdmt1, Ap1s2, Antkmt, Polm, Vps26c, Chpf2, Myo10, Pdxdc1, Mpv17l, Slc3a2, Zc3h7a, Mafa,
Cep72, Selenof, Hs2st1, Gmds, Bod1l, Dhx30, Zcwpw2, Azi2, 1810055G02Rik, Rbbp5, Dctn4, Snrnp70, Mtmr14, Dguok, Emc7, Birc5, Slc39a3, Pik3c2a, Oxsm, Ift172, Evi5, Krtap5-25, Inpp5k, Cyth2, Rbm39,
Psmd3, Wdr41, Pygo2, Hip1, Utp3, Ndufb7, Golga7, Cyb5a, Por, Clptm1, Ccdc186, Ddhd2, Qtrt2, Fth1, Ccdc191, Atf7ip, C2cd5, Tsen2, Troap, Scx, Fam133b, Ssna1, Anapc2, Mapkbp1, Rrp36,
Dync1i2, Amdhd2, Nudt9, Plgrkt, Zscan12, Nelfa, Smarcal1, Col6a5, Trp53rka, Prmt2ip, Plekhg4, Cdk15, Bambi, Ttc5, Api5, Zfp74, Zscan25, Ifi44l, Szt2, Med8, Ppat, Paics, Poll, Dpcd, Snx32,
Parp11, Abl1, Zfp142, Bcs1l, Incenp, Smndc1, Slc33a1, Hat1, Cxcr3, Ngly1, Tbc1d10b, Mylpf, Cfap20, Pan2, Exd2, Ikbip, Apaf1, Egr2, Cox19, Wdr89, Map3k8, Zfp398, Ybey, Mcm3ap, Calm3,
Vcf1, Mtnap1, Iba57, Pramel12, Fer, Diaph1, Prdm5, Resf1, Dynll1, Snd1, Srsf3, Smim30, Tram1, Nfat5, Eif2b5, Colgalt1, Spdya, Banp, Hps5, Gtf2h1, Rnf149, Amotl2, Lrig2, Zgrf1, Larp7,
Trmt112, Prdx5, Ist1, Sars2, Mrps12, Kansl3, Edc4, Sec61a1, Dnaaf10, Pno1, Fancc, Wwc2, Mon1b, Stxbp3, Tmem129, Tacc3, Rab5c, Trip4, Ngdn, Uspl1, Nup107, Mrpl49, Fau, Pnpla7, Mrpl41,
Lysmd3, Zbtb9, Arf2, Sde2, Usp2, Trim3, Rabl3, Gtf2e1, Nuf2, Sf3a2, Plekhj1, Efcab14, Tasor, Rptor, Rsrc1, Lin54, G3bp2, Srek1ip1, Cwc27, Cdc34, Zfp607b, Lancl2, Ppil3, Nif3l1, Smad4,
Mgp, Tmem59, Tceanc2, Irf9, Lta4h, Adipor1, Numbl, Srd5a1, Nsun2, Sec22b, Dus1l, Poli, Pim1, Dap3, Fn1, Kdm5b, Ublcp1, Ska2, Prr11, Ppp1r2, Ttc7, Erlin2, Psmb2, Pld1, Il6,
Csde1, Gorasp2, Luc7l, Notch2, Mphosph10, Mcee, Hyls1, Zfp870, Armc7, Clip1, Tmem167b, Myl4, Cdc27, Pmf1, Fra10ac1, Map4, Kifap3, Neu3, Ptpn12, Slc26a11, Sgsh, Chst2, Cbx5, Tsc22d2, Uso1,
Mtch1, Cdk12, Arhgap23, Ranbp6, Miga2, Fam219a, Dnai1, Tut1, Elac2, Ankrd54, Tgfbr1, Seh1l, Dad1, Abhd4, Htra2, Etfrf1, Dnai7, Zmym4, Cnnm2, Spg7, Rbm25, Csnk1g1, Oaf, Pdss2, Pgap2,
Zfp513, Hmgcs2, Tmem43, Chchd4, F2r, Bpnt1, Zfat, D030056L22Rik, Agl, Gatad2a, Tom1, Calr, Arrdc2, Rpl21, Mrfap1, Ctps1, Ppcdc, Uqcc2, Kifc1, Nup98, Disp2, Pebp1, Kti12, Sar1b, Gnpat,
Fsaf1, Ing5, Clic4, Ctbs, Ddx56, Mdp1, Hnrnpa0, Tmem60, Phtf2, Apol7a, Crnkl1, Cfap61, Smim8, Zkscan8, Cdk1, Znhit1, Plod3, Zfp13, P4hb, Dcaf15, Sh3bp5, Usf1, Sdc4, Rmdn1, Pbrm1,
Pcmt1, Ppm1k, Pgp, Gpr39, Rexo4, Nus1, Fam90a1b, Apoo, Rps2, Lats1, Pik3r2, Ptpn13, Mex3b, Pex3, Adat2, Ppm1f, Cmbl, Dmp1, Cdc45, Sipa1l2, Rcor1, Nabp2, Tmem161b, Tspan17, Cdip1,
Cpsf1, Mettl23, Got2, Gas2, Shoc2, Bbip1, Rpl30, Ap5s1, Flot1, Cyp20a1, Dis3l, Atp6v0d1, Calr3, 1700030K09Rik, Hnrnpa2b1, Cbx3, Snx14, 1700066M21Rik, Kif2c, Prkaca, Ciao2b, Gtpbp10, Mbd3, Cep85, Arfgap2,
Adnp2, Gucy2g, Rab14, Fam161b, Coq6, Zfp97, Phrf1, Mrpl17, Opa1, Dipk2a, Golga1, Ing3, Nbr1, Brca1, Sav1, Cherp, Myl6, Ube2i, Gxylt1, Kifc5b, Aox1, Hdlbp, Zfp868, Thop1, Arhgap39,
Lsm5, Npcd, Cbx6, Rhno1, Foxm1, Stx16, Pmpcb, Rabl6, Lrrfip1, Ccnc, Septin2, Ark2n, Gtf2h4, Josd2, Ppil2, Pacsin2, Hdhd2, Hps1, D8Ertd738e, Dstyk, Pigw, Myo19, Gm38396, Echdc3, Ubox5,
Fastkd5, Asap1, Pfkm, Kpna3, Mogs, Ttc41, Rbm43, Slc20a1, Rab8a, Pax6, Appl1, Tmx4, Sh3rf3, Slc38a7, Ptpn14, Ssbp1, Tpp2, Hapstr1, Cox7a2, Rnf123, Lss, Kiz, Brd7, Vdac2, Itgb1bp1,
Cpsf3, 2310033P09Rik, Wdr47, Dcaf10, Rpl27, Mapk7, Mesd, Atp6v1h, Omp, Hsp90b1, Ell, Ubr4, Gcc1, Senp1, Hnrnpa1, Hnrnph1, Gse1, Cacna1g, Rpl3, Txnl4b, Pmpca, Entr1, Dhx38, Ascc3, Suco,
Txnrd1, Tnfaip2, Herc2, Gclm, H2az2, Tnpo3, Mtmr12, Manf, Jrk, Fam227b, Dtwd1, Mrpl15, Ubxn1, Pwwp3a, N4bp2l2, Myo1h, Tln1, Creb3, Pdk1, Fam76b, Cep57, Tm2d3, Tomm20, Clpx, Asmt,
Ndrg3, Zw10, Psma6, Mindy2, Phf12, Ccdc126, Arid5a, Tut7, Adamtsl4, Lrrc59, Eef1g, Scrn3, Ercc6l, Cirsr, Foxk1, Hscb, Chek2, Slc25a23, Mrpl52, Tacc2, Actr2, Tinf2, Ubald2, Ttc13, Arv1,
Cntrl, Rab18, Sec61a2, Gins3, Myh9, Ddost, Ppfibp2, Pafah2, Rnf115, Polr3c, Stat2, Mrpl21, Ighmbp2, Mapk14, Map7d1, Ppp2r5b, Safb2, Safb, Serp1, Eif2a, Pan3, Nat10, Ptk2, Efnb1, Preb
